sulfuric ester hydrolase activity
Candidozyma auris, Gene Ontology annotations

Catalysis of the reaction: RSO-R' + H2O = RSOOH + R'H. This reaction is the hydrolysis of a sulfuric ester bond, an ester formed from sulfuric acid, O=SO(OH)2.

Identifier: GO:0008484
Synonyms: sulfatase activity; sulphuric ester hydrolase activity
Parent terms: is a hydrolase activity, acting on ester bonds
Aspect: molecular function
Evidence codes: IEA electronic annotation

Genes annotated directly (1):
- CJI97_003061: enables, IEA
